plasma lipoprotein particle clearance
Homo sapiens, Harmonizome dataset GO Biological Process Annotations 2015

The process in which a lipoprotein particle is removed from the blood via receptor-mediated endocytosis and its constituent parts degraded. (Gene Ontology, GO_0034381)

Link: http://amigo.geneontology.org/amigo/term/GO:0034381
Set type: biological process

Genes (19):
ADIPOQ, APOA1, APOA2, APOB, APOC1, APOC2, APOC3, APOE, APOM, CD36, DGAT2, EHD1, HMOX1, LDLR, LIPC, LMF1, MSR1, SCARB1, VLDLR
